Organism: Homo sapiens
Source: Harmonizome dataset ENCODE Transcription Factor Targets (part 3 of 4)
Set type: transcription factor
Association: target gene-transcription factor associations by binding of transcription factor near transcription start site of gene
Measurement: transcription factor DNA-binding by ChIP-seq

Genes, continued:
MIRLET7D, MIRLET7I, MIS12, MIS18A, MIS18BP1, MISO1, MITF, MIX23, MKKS, MKLN1, MKNK1, MKNK2, MKRN1, MKRN2, MKRN3, MKS1, MLEC, MLF1, MLF2, MLH1, MLKL, MLLT1, MLLT10, MLLT10P1, MLLT11,
MLLT3, MLLT6, MLST8, MLXIP, MMAA, MMAB, MMACHC, MMADHC, MMD, MME, MMP19, MMRN1, MMRN2, MMS22L, MMUT, MNAT1, MND1, MNDA, MNMIP1, MNT, MNX1, MOAP1, MOB1A, MOB1B, MOB2,
MOB3A, MOB3B, MOB3C, MOB4, MOCOS, MOCS2, MOCS3, MOGS, MON1A, MON1B, MON2, MORC2, MORC3, MORF4L1, MORF4L2, MORN1, MORN2, MORN4, MORN5, MOSPD1, MOSPD2, MOSPD3, MOV10, MPC1, MPC2,
MPEG1, MPG, MPHOSPH10, MPHOSPH6, MPHOSPH8, MPLKIP, MPND, MPP1, MPRIP, MPV17, MPV17L2, MPZL1, MPZL3, MR1, MRE11, MRFAP1L1, MRGBP, MRGPRE, MRI1, MRM1, MRM2, MRNIP, MROH6, MROH8, MRPL1,
MRPL10, MRPL11, MRPL12, MRPL13, MRPL14, MRPL15, MRPL16, MRPL17, MRPL18, MRPL2, MRPL20, MRPL21, MRPL22, MRPL24, MRPL27, MRPL28, MRPL3, MRPL32, MRPL34, MRPL35, MRPL36, MRPL37, MRPL38, MRPL39, MRPL4,
MRPL40, MRPL41, MRPL42, MRPL43, MRPL44, MRPL46, MRPL48, MRPL49, MRPL51, MRPL52, MRPL53, MRPL54, MRPL55, MRPL58, MRPL9, MRPS10, MRPS11, MRPS12, MRPS14, MRPS15, MRPS16, MRPS17, MRPS18A, MRPS18C, MRPS2,
MRPS21, MRPS22, MRPS23, MRPS25, MRPS26, MRPS27, MRPS28, MRPS30, MRPS31, MRPS33, MRPS34, MRPS35, MRPS5, MRPS6, MRPS7, MRPS9, MRRF, MRS2, MRTFA, MRTFB, MRTO4, MS4A1, MS4A14, MS4A3, MS4A6A,
MS4A7, MS4A8, MSANTD3, MSANTD4, MSC, MSGN1, MSH2, MSH3, MSH6, MSI2, MSL2, MSL3, MSMB, MSMO1, MSN, MSRB1, MST1, MST1P2, MSTN, MT2A, MTA2, MTBP, MTCH1, MTCH2, MTCP1,
MTDH, MTERF1, MTERF2, MTERF3, MTERF4, MTF1, MTF2, MTFP1, MTFR1, MTFR1L, MTFR2, MTG2, MTHFD2, MTHFD2L, MTHFR, MTHFS, MTIF3, MTM1, MTMR10, MTMR11, MTMR14, MTMR2, MTMR3, MTMR4, MTMR6,
MTMR9, MTNAP1, MTO1, MTOR, MTPAP, MTPN, MTR, MTRES1, MTREX, MTRF1, MTRF1L, MTRFR, MTRR, MTTP, MTX2, MUC1, MUC15, MUC17, MUL1, MUM1, MUS81, MUSTN1, MUTYH, MVB12A, MVD,
MVK, MX1, MX2, MXD3, MXI1, MYADM, MYB, MYBL2, MYBPC2, MYBPHL, MYC, MYCBP2, MYCBPAP, MYD88, MYDGF, MYEF2, MYEOV, MYH10, MYH16, MYH7B, MYH9, MYL12A, MYL12B, MYL4, MYL5,
MYL6, MYL6B, MYLIP, MYLK-AS1, MYLK4, MYNN, MYO15B, MYO18A, MYO19, MYO1C, MYO1D, MYO1E, MYO1F, MYO1G, MYO1H, MYO3B, MYO6, MYO9A, MYO9B, MYOF, MYORG, MYPOP, MYRF-AS1, MYSM1, MZB1,
MZT1, MZT2A, MZT2B, N4BP1, N4BP2, N4BP2L1, N4BP2L2, NAA15, NAA16, NAA20, NAA25, NAA30, NAA35, NAA38, NAA40, NAA50, NAA80, NAALAD2, NAALADL1, NAB1, NAB2, NABP1, NABP2, NACA, NACA4P,
NACC1, NACC2, NADK, NADK2, NADSYN1, NAE1, NAGA, NAGK, NAGLU, NAIF1, NAMPT, NANS, NAP1L1, NAP1L4, NAPA, NAPB, NAPEPLD, NAPG, NAPRT, NAPSA, NAPSB, NARF, NARS1, NARS2, NASP,
NAT10, NAT14, NAT9, NATD1, NAXE, NBAS, NBEAL1, NBEAL2, NBN, NBPF1, NBPF10, NBPF15, NBR1, NBR2, NCALD, NCAM2, NCAPD2, NCAPD3, NCAPG, NCAPG2, NCAPH, NCBP1, NCBP3, NCDN, NCEH1,
NCF2, NCF4, NCK1, NCK2, NCKAP1, NCLN, NCOA2, NCOA3, NCOA4, NCOA5, NCOA6, NCOA7, NCOR1, NCR2, NCR3LG1, NCSTN, NDC1, NDC80, NDE1, NDFIP1, NDFIP2, NDRG2, NDUFA1, NDUFA10, NDUFA11,
NDUFA13, NDUFA3, NDUFA5, NDUFA6, NDUFA8, NDUFAB1, NDUFAF1, NDUFAF3, NDUFAF4, NDUFAF5, NDUFAF6, NDUFAF7, NDUFAF8, NDUFB1, NDUFB10, NDUFB11, NDUFB2, NDUFB3, NDUFB4, NDUFB6, NDUFB7, NDUFB9, NDUFC1, NDUFC2, NDUFC2-KCTD14,
NDUFS2, NDUFS3, NDUFS4, NDUFS5, NDUFS6, NDUFS7, NDUFS8, NDUFV1, NDUFV2, NDUFV3, NEAT1, NEBL, NECAP1, NECAP2, NECTIN1, NECTIN2, NEDD1, NEDD4, NEDD4L, NEDD8, NEDD8-MDP1, NEDD9, NEIL2, NEIL3, NEK1,
NEK2, NEK3, NEK4, NEK5, NEK6, NEK7, NEK8, NELFA, NELFB, NEMF, NEMP1, NENF, NES, NETO2, NEU1, NEURL2, NEURL3, NEURL4, NEUROG2, NFAM1, NFAT5, NFATC2IP, NFATC3, NFATC4, NFE2,
NFE2L1, NFE2L2, NFE2L3, NFIA, NFIB, NFIC, NFIL3, NFKB1, NFKB2, NFKBIA, NFKBIB, NFKBID, NFKBIE, NFKBIL1, NFKBIZ, NFS1, NFU1, NFX1, NFXL1, NFYA, NFYB, NFYC, NGDN, NGLY1, NGRN,
NHEJ1, NHLH1, NHLRC2, NHLRC3, NHLRC4, NHP2, NHSL3, NIBAN1, NIBAN3, NICN1, NICOL1, NIF3L1, NIFK, NIM1K, NINJ2, NIP7, NIPA2, NIPAL1, NIPAL2, NIPAL3, NIPBL, NIPSNAP3A, NISCH, NIT1, NIT2,
NKAPD1, NKAPP1, NKG7, NKIRAS1, NKIRAS2, NKRF, NKTR, NKX2-4, NLE1, NLGN3, NLK, NLN, NLRC3, NLRC4, NLRP1, NMD3, NME1, NME1-NME2, NME2, NME3, NME4, NME6, NME7, NMI, NMNAT1,
NMRAL1, NMRK1, NMT2, NMU, NNMT, NNT, NOA1, NOAZFP, NOB1, NOC3L, NOC4L, NOCT, NOD1, NOD2, NOL10, NOL11, NOL3, NOL4, NOL6, NOL7, NOL8, NOL9, NOLC1, NOM1, NONO,
NOP14, NOP14-AS1, NOP16, NOP53, NOP56, NOP58, NOP9, NOPCHAP1, NOS1AP, NOS3, NOSIP, NOTCH1, NOXA1, NPAS4, NPAT, NPBWR1, NPC1, NPC1L1, NPC2, NPDC1, NPFF, NPHP3, NPHP3-ACAD11, NPHP3-AS1, NPHP4,
NPL, NPLOC4, NPM1, NPM2, NPPA, NPPA-AS1, NPR1, NPR2, NPTN, NQO1, NQO2, NR1D1, NR1D2, NR1H2, NR1H3, NR2C1, NR2C2, NR2C2AP, NR2F2, NR2F6, NR3C1, NR3C2, NR4A1, NR4A2, NR4A3,
NR6A1, NRARP, NRAS, NRBF2, NRBP1, NRDC, NRDE2, NRF1, NRG2, NRG4, NRIP1, NRL, NRM, NRN1L, NRON, NRROS, NRSN2, NRTN, NRXN3, NSA2, NSD1, NSD2, NSD3, NSFL1C, NSL1,
NSMAF, NSMCE1, NSMCE2, NSMCE3, NSMCE4A, NSMF, NSRP1, NSUN2, NSUN4, NSUN5, NSUN6, NT5C, NT5C2, NT5C3A, NT5DC1, NT5DC3, NT5E, NT5M, NTAN1, NTAQ1, NTHL1, NTMT1, NTPCR, NTRK1, NTRK2,
NUAK2, NUB1, NUBP1, NUBP2, NUBPL, NUCB1, NUCB2, NUCKS1, NUCLEOLIN, NUDCD1, NUDCD2, NUDT1, NUDT12, NUDT13, NUDT14, NUDT15, NUDT16L1, NUDT17, NUDT18, NUDT19, NUDT2, NUDT21, NUDT22, NUDT3, NUDT4,
NUDT4B, NUDT5, NUDT6, NUDT7, NUDT8, NUDT9, NUF2, NUFIP2, NUMA1, NUMB, NUP107, NUP133, NUP153, NUP155, NUP160, NUP188, NUP205, NUP214, NUP35, NUP42, NUP43, NUP50, NUP54, NUP58, NUP62,
NUP62CL, NUP85, NUP88, NUP98, NUPR1, NUS1, NUSAP1, NUTF2, NVL, NWD1, NXPE1, NXT1, NXT2, NYAP1, OARD1, OAS1, OAS2, OAS3, OAT, OAZ1, OAZ2, OAZ3, OBI1, OBSL1, OCA2,
OCEL1, OCIAD1, OCRL, ODAD3, ODC1, ODF2, ODR4, OFD1, OGA, OGDH, OGFOD1, OGFOD2, OGFOD3, OGG1, OGT, OIP5, OLA1, OLFM2, OLFML3, OLMALINC, OMA1, OOEP, OPA1, OPA3, OPHN1,
OPN3, OPRL1, OPTN, OR13C2, OR14C36, OR1I1, OR2AE1, OR2AK2, OR2AT4, OR2L13, OR2T1, OR51E1, OR52A1, OR52A5, OR52B6, OR6C70, OR8B8, OR8G2P, ORAI1, ORAI2, ORAI3, ORC1, ORC2, ORC4, ORC5,
ORM1, ORMDL1, ORMDL3, OS9, OSBP, OSBPL11, OSBPL3, OSBPL8, OSBPL9, OSCAR, OSCP1, OSER1, OSGEP, OSGEPL1, OSGIN1, OSGIN2, OSR2, OST4, OSTC, OSTF1, OSTM1, OTOR, OTUB1, OTUD3, OTUD4,
OTUD5, OTUD6B, OTUD7B, OTULIN, OTX1, OVCA2, OXA1L, OXCT1, OXLD1, OXNAD1, OXSM, OXSR1, OXTR, P2RX1, P2RX4, P2RX6, P2RX6P, P2RX7, P2RY10, P2RY11, P2RY12, P2RY8, P3H1, P3H3, P4HA1,
P4HB, P4HTM, PA2G4, PA2G4P4, PAAF1, PABIR1, PABIR2, PABIR3, PABPC1, PABPC1L, PABPN1, PACC1, PACRG, PACRGL, PACS1, PACS2, PACSIN2, PADI2, PAF1, PAFAH1B1, PAFAH1B2, PAFAH1B3, PAFAH2, PAGR1, PAICS,
PAIP1, PAIP2, PAIP2B, PAK1IP1, PAK2, PAK4, PAK6, PALB2, PALD1, PALM2AKAP2, PALM3, PALMD, PALS1, PALS2, PAN2, PAN3, PAN3-AS1, PANK1, PANK2, PANK3, PANK4, PANX1, PANX2, PAPOLG, PAPPA,
PAPSS1, PAQR4, PAQR8, PAQR9, PARD6A, PARD6B, PARK7, PARL, PARN, PARP1, PARP10, PARP12, PARP14, PARP15, PARP2, PARP3, PARP4, PARP6, PARP8, PARP9, PARPBP, PARS2, PARVG, PASK, PATL1,
PATZ1, PAWR, PAXBP1, PAXBP1-AS1, PAXIP1, PAXX, PBDC1, PBK, PBLD, PBRM1, PBX2, PBXIP1, PC, PCBD1, PCBD2, PCBP1, PCBP1-AS1, PCBP2, PCCB, PCDH9, PCDHA1, PCDHA5, PCDHB15, PCDHB3, PCDHGA10,
PCED1B, PCF11, PCGF1, PCGF2, PCGF3, PCGF5, PCGF6, PCID2, PCIF1, PCK1, PCK2, PCLAF, PCM1, PCMT1, PCMTD1, PCMTD2, PCNA, PCNA-AS1, PCNP, PCNT, PCNX3, PCNX4, PCOTH, PCSK1N, PCSK4,
PCSK7, PCSK9, PCTP, PCYOX1, PCYOX1L, PCYT1A, PCYT1B, PCYT2, PDAP1, PDCD1, PDCD10, PDCD11, PDCD2, PDCD2L, PDCD4, PDCD5, PDCD6, PDCD6IP, PDCD7, PDCL, PDCL3, PDE4A, PDE4DIP, PDE6D, PDE7A,
PDE8A, PDHA1, PDHA2, PDHB, PDHX, PDIA3, PDIA4, PDIK1L, PDK1, PDLIM5, PDLIM7, PDP2, PDRG1, PDS5A, PDS5B, PDSS1, PDSS2, PDXDC1, PDXK, PDXP, PDZD8, PDZD9, PEA15, PEAK1, PEAR1,
PECAM1, PEDS1, PEDS1-UBE2V1, PEF1, PELI1, PELI3, PELO, PELP1, PEMT, PER1, PER2, PES1, PET100, PET117, PEX1, PEX10, PEX11A, PEX11B, PEX11G, PEX12, PEX13, PEX14, PEX16, PEX19, PEX2,
PEX26, PEX3, PEX5, PEX6, PEX7, PFDN1, PFDN2, PFDN4, PFKFB1, PFKFB4, PFKL, PFKM, PFN1, PFN4, PGAP1, PGAP2, PGAP3, PGBD4, PGC, PGD, PGGHG, PGGT1B, PGK1, PGLS, PGM2,
PGM2L1, PGP, PGPEP1, PGRMC2, PGS1, PHACTR2, PHACTR4, PHB1, PHB2, PHC1, PHC2, PHC3, PHETA1, PHF1, PHF10, PHF12, PHF13, PHF14, PHF19, PHF20, PHF20L1, PHF21A, PHF6, PHF7, PHF8,
PHGDH, PHIP, PHKA2, PHKB, PHLDA1, PHLDA2, PHLDB1, PHLPP1, PHOSPHO2, PHOSPHO2-KLHL23, PHPT1, PHTF1, PHTF2, PHYKPL, PI4K2B, PI4KA, PI4KB, PIAS1, PIAS2, PIAS4, PIBF1, PICALM, PICK1, PIDD1, PIERCE1,
PIEZO1, PIF1, PIGA, PIGB, PIGC, PIGF, PIGG, PIGK, PIGL, PIGM, PIGN, PIGO, PIGP, PIGQ, PIGS, PIGT, PIGV, PIGW, PIGX, PIGY, PIGZ, PIH1D1, PIH1D2, PIK3AP1, PIK3C3,
PIK3CA, PIK3CD-AS1, PIK3CG, PIK3IP1, PIK3R1, PIK3R2, PIK3R3, PIK3R4, PIK3R5, PIK3R6, PIKFYVE, PILRA, PIM1, PIM2, PIM3, PIMREG, PIN1, PIN4, PINK1, PINX1, PIP4K2A, PIP4K2B, PIP4K2C, PIP4P1, PIP4P2,
PIP5K1B, PIP5K1C, PIP5KL1, PIR, PIR-FIGF, PITHD1, PITPNA, PITPNM1, PITRM1, PITX1, PJA2, PJVK, PKD2L2, PKHD1L1, PKIB, PKIG, PKLR, PKM, PKMYT1, PKN1, PKN2, PKN3, PKNOX1, PKP4, PLA1A,
PLA2G12A, PLA2G15, PLA2G4C, PLA2G6, PLAA, PLAAT4, PLAAT5, PLAC8, PLAG1, PLAGL1, PLAGL2, PLAUR, PLCB3, PLCH1, PLCL1, PLCL2, PLCXD1, PLD1, PLD2, PLD3, PLD4, PLEC, PLEK, PLEKHA1, PLEKHA2,
PLEKHA3, PLEKHA4, PLEKHA5, PLEKHA8, PLEKHA8P1, PLEKHB2, PLEKHF1, PLEKHF2, PLEKHG2, PLEKHG4, PLEKHG6, PLEKHG7, PLEKHH3, PLEKHJ1, PLEKHM2, PLEKHM3, PLEKHN1, PLIN2, PLIN5, PLK1, PLK3, PLK4, PLOD1, PLOD3, PLP2,
PLPP1, PLPP6, PLPPR3, PLRG1, PLS1, PLSCR1, PLSCR2, PLSCR3, PLTP, PLXDC1, PLXNA2, PLXNB3, PM20D2, PMAIP1, PMEL, PMF1, PMF1-BGLAP, PMFBP1, PML, PMM1, PMM2, PMPCB, PMS1, PMS2, PMS2P4,
PMVK, PNCK, PNISR, PNKD, PNMA8A, PNMT, PNO1, PNP, PNPLA2, PNPLA4, PNPLA6, PNPLA7, PNPLA8, PNRC1, PNRC2, POC1A, POC1B, POC1B-GALNT4, POC5, POF1B, POFUT1, POFUT3, POFUT4, POGK, POGLUT1,
POGLUT2, POGLUT3, POGZ, POLA1, POLA2, POLB, POLD1, POLD3, POLD4, POLDIP2, POLDIP3, POLE3, POLG, POLG2, POLH, POLI, POLK, POLM, POLQ, POLR1A, POLR1B, POLR1C, POLR1D, POLR1F, POLR1G,
POLR1H, POLR2B, POLR2C, POLR2D, POLR2E, POLR2G, POLR2H, POLR2I, POLR2J4, POLR2K, POLR2L, POLR2M, POLR3A, POLR3B, POLR3C, POLR3D, POLR3E, POLR3F, POLR3G, POLR3GL, POLR3H, POLR3K, POM121, POMK, POMP,
POMT1, POMT2, POMZP3, PON2, POP4, POP5, POP7, POPDC1, POR, PORCN, POT1, POU2AF1, POU2F1, POU2F2, PPA1, PPA2, PPAN, PPAN-P2RY11, PPARD, PPARGC1B, PPAT, PPBPP2, PPCS, PPFIA1, PPFIBP2,
PPHLN1, PPIA, PPIB, PPID, PPIE, PPIF, PPIG, PPIH, PPIL1, PPIL2, PPIL3, PPIL4, PPIL6, PPM1B, PPM1D, PPM1E, PPM1F, PPM1H, PPM1J, PPM1K, PPM1M, PPM1N, PPME1, PPOX, PPP1CB,
PPP1CC, PPP1R12A, PPP1R12B, PPP1R12C, PPP1R13L, PPP1R14B, PPP1R15A, PPP1R15B, PPP1R16B, PPP1R2, PPP1R26, PPP1R27, PPP1R35, PPP1R37, PPP1R3B, PPP1R3D, PPP1R3E, PPP1R3F, PPP1R3G, PPP1R42, PPP1R7, PPP1R8, PPP1R9B, PPP2CA, PPP2R1A,
PPP2R1B, PPP2R2A, PPP2R2D, PPP2R3B, PPP2R5A, PPP2R5B, PPP2R5D, PPP2R5E, PPP3CB, PPP3CC, PPP3R1, PPP4C, PPP4R1, PPP4R1L, PPP4R3B, PPP5C, PPP6C, PPP6R1, PPP6R3, PPTC7, PPWD1, PQBP1, PRADC1, PRAME, PRC1,
PRCC, PRCD, PRCP, PRDM1, PRDM10, PRDM10-DT, PRDM2, PRDM4, PRDM8, PRDX1, PRDX2, PRDX4, PRDX5, PRDX6, PRECSIT, PRELID2, PREP, PREPL, PREX1, PRF1, PRICKLE3, PRICKLE4, PRIM1, PRIM2, PRIMPOL,
PRKAA1, PRKAB1, PRKAB2, PRKACA, PRKAG1, PRKAR1A, PRKAR1B, PRKAR2A, PRKCA, PRKCB, PRKCE, PRKCG, PRKCH, PRKCI, PRKCQ, PRKCSH, PRKD2, PRKDC, PRKN, PRKRA, PRKRIP1, PRLR, PRMT1, PRMT2IP, PRMT3,
PRMT5, PRMT6, PRMT7, PRMT9, PRND, PROCA1, PROCR, PRODH2, PROKR1, PRORSD1P, PROS1, PROSER1, PROSER3, PRP4K, PRPF18, PRPF19, PRPF31, PRPF38A, PRPF38B, PRPF39, PRPF4, PRPF40A, PRPF40B, PRPF6, PRPF8,
PRPH, PRPS1, PRPSAP1, PRPSAP2, PRR11, PRR12, PRR13, PRR14, PRR14L, PRR19, PRR5, PRRC1, PRRC2C, PRRG2, PRRT1, PRRT3, PRSS57, PRSS8, PRTFDC1, PRUNE1, PRXL2B, PRXL2C, PSAP, PSAT1, PSCA,
PSD, PSD4, PSEN1, PSEN2, PSENEN, PSIP1, PSMA2, PSMA3, PSMA3-AS1, PSMA4, PSMA5, PSMA6, PSMA7, PSMB1, PSMB10, PSMB3, PSMB4, PSMB6, PSMB7, PSMB8, PSMC1, PSMC2, PSMC3, PSMC3IP, PSMC4,
PSMC5, PSMC6, PSMD1, PSMD10, PSMD11, PSMD12, PSMD13, PSMD14, PSMD2, PSMD3, PSMD4, PSMD6, PSMD7, PSMD8, PSMD9, PSME1, PSME2, PSME3, PSME3IP1, PSME4, PSMG1, PSMG4, PSORS1C2, PSPH, PSRC1,
PSTPIP2, PTAR1, PTBP1, PTBP2, PTBP3, PTCD1, PTCD2, PTCD3, PTDSS1, PTDSS2, PTEN, PTENP1, PTER, PTGDR2, PTGER3, PTGES, PTGES3, PTGFRN, PTGIR, PTGR1, PTGR2, PTGR3, PTK2, PTK2B, PTK6,
PTMA, PTMS, PTOV1, PTP4A1, PTP4A2, PTPDC1, PTPN1, PTPN11, PTPN12, PTPN13, PTPN18, PTPN2, PTPN21, PTPN22, PTPN23, PTPN4, PTPN6, PTPN7, PTPN9, PTPRC, PTPRF, PTPRH, PTPRJ, PTPRN, PTPRVP,
PTRH1, PTRHD1, PTS, PTTG1, PTTG1IP, PUDP, PUF60, PUM1, PUM2, PUM3, PURA, PURB, PURG, PUS1, PUS10, PUS3, PUS7, PUS7L, PVR, PVRIG, PVT1, PWWP2A, PWWP2B, PXK, PXN,
PXT1, PYCARD, PYCR2, PYGB, PYGO2, PYM1, PYROXD1, PYROXD2, QARS, QDPR, QKI, QNG1, QPCTL, QPRT, QRFP, QRICH1, QRSL1, QSER1, QSOX1, QTMAN, QTRT2, R3HCC1, R3HCC1L, R3HDM1, RAB10,
RAB11A, RAB11B, RAB11FIP1, RAB11FIP3, RAB12, RAB13, RAB14, RAB18, RAB1A, RAB1B, RAB20, RAB21, RAB22A, RAB23, RAB24, RAB27A, RAB28, RAB29, RAB2B, RAB30, RAB31, RAB32, RAB33A, RAB33B, RAB34,
RAB35, RAB38, RAB39A, RAB39B, RAB3A, RAB3D, RAB3GAP1, RAB3GAP2, RAB40C, RAB42, RAB43, RAB4B, RAB4B-EGLN2, RAB5A, RAB5B, RAB5IF, RAB6A, RAB8A, RAB8B, RAB9A, RABAC1, RABEP1, RABEP2, RABEPK, RABGAP1,
RABGAP1L, RABGEF1, RABGGTA, RABGGTB, RABIF, RABL3, RAC1, RAC2, RAC3, RAD1, RAD17, RAD18, RAD21, RAD21-AS1, RAD21L1, RAD23A, RAD23B, RAD50, RAD51, RAD51AP1, RAD51AP2, RAD51B, RAD51C, RAD51D, RAD51L3-RFFL,
RAD52, RAD54B, RAD54L, RAD9B, RAET1K, RAF1, RAI14, RALA, RALB, RALBP1, RALGAPA2, RALGAPB, RALGDS, RALGPS1, RALGPS2, RALY, RAMP1, RAN, RANBP1, RANBP10, RANBP2, RANBP3, RANBP6, RANBP9, RANGAP1,
RANGRF, RAP1A, RAP1B, RAP1GAP, RAP1GDS1, RAP2A, RAP2B, RAP2C, RAPGEF3, RAPGEF6, RARA, RARS1, RASA1, RASA2, RASA3, RASAL1, RASAL2, RASAL3, RASGRP1, RASGRP3, RASIP1, RASSF1, RASSF3, RASSF4, RASSF5,
RASSF7, RAVER1, RB1, RB1CC1, RBBP4, RBBP5, RBBP6, RBBP7, RBBP8, RBCK1, RBFA, RBFOX2, RBIS, RBKS, RBL1, RBL2, RBM10, RBM12, RBM12B, RBM12B-AS1, RBM14, RBM14-RBM4, RBM15, RBM18, RBM19,
RBM22, RBM23, RBM25, RBM26, RBM26-AS1, RBM27, RBM28, RBM3, RBM33, RBM34, RBM38, RBM39, RBM4, RBM41, RBM42, RBM43, RBM45, RBM47, RBM48, RBM5, RBM6, RBM7, RBM8A, RBMS3, RBMX,
RBMXL1, RBP5, RBPJ, RBPMS, RBSN, RBX1, RC3H2, RCAN1, RCC1, RCC1L, RCC2, RCCD1, RCE1, RCHY1, RCN1, RCN2, RCOR1, RCOR2, RCOR3, RCSD1, RDH10, RDH11, RDH13, RDX, RECQL,
REEP3, REEP5, REEP6, REL, RELA, RELCH, RELL1, RELL2, RELN, RELT, REM2, REPIN1, REPS1, RER1, RERE, RESF1, RETREG2, RETREG3, RETSAT, REV1, REV3L, REX1BD, REXO1, REXO2, REXO4,
RFC1, RFC2, RFC3, RFC4, RFC5, RFESD, RFFL, RFK, RFT1, RFTN1, RFWD3, RFX1, RFX2, RFX3, RFX5, RFXANK, RGCC, RGL1, RGL2, RGMA, RGS1, RGS10, RGS19, RGS2, RGS3,
RGS5, RGS9, RHAG, RHBDD1, RHBDD2, RHBDD3, RHCE, RHEB, RHEBL1, RHEX, RHNO1, RHOA, RHOBTB3, RHOF, RHOG, RHOH, RHOQ, RHOT1, RHOT2, RHOV, RHPN1, RHPN1-AS1, RHPN2, RIC1, RIC3,
RIC8A, RIC8B, RICTOR, RIF1, RIGI, RILP, RILPL1, RILPL2, RIMKLB, RIMOC1, RIN1, RING1, RINT1, RIOK1, RIOK2, RIOK3, RIPK2, RIPK4, RIPOR3, RIT1, RITA1, RLF, RLIG1, RLIM, RMC1,
RMDN1, RMDN3, RMI1, RMND1, RMND5B, RMP64, RMRP, RNASE1, RNASE4, RNASE6, RNASEH1, RNASEH2B, RNASEK, RNASEK-C17orf49, RNASEL, RNASET2, RND1, RNF10, RNF103, RNF11, RNF111, RNF113A, RNF114, RNF115, RNF121,
RNF123, RNF125, RNF135, RNF138, RNF138P1, RNF139, RNF14, RNF141, RNF145, RNF146, RNF149, RNF166, RNF168, RNF169, RNF170, RNF181, RNF182, RNF183, RNF185, RNF187, RNF19A, RNF2, RNF20, RNF207, RNF213,
RNF214, RNF216, RNF216P1, RNF217, RNF217-AS1, RNF224, RNF24, RNF25, RNF26, RNF31, RNF32, RNF32-DT, RNF34, RNF4, RNF40, RNF43, RNF44, RNF5P1, RNF6, RNF7, RNF8, RNFT1, RNH1, RNMT, RNPC3,
RNPS1, RNU11, RNU12, RNU4ATAC, RO60, ROCK1P1, ROCK2, ROGDI, ROMO1, ROPN1L, RP2, RP9, RP9P, RPA3, RPAIN, RPAP2, RPAP3, RPF1, RPF2, RPGR, RPGRIP1L, RPIA, RPL10, RPL10A, RPL12,
RPL13, RPL13A, RPL13AP5, RPL15, RPL17, RPL17-C18orf32, RPL18, RPL18A, RPL19, RPL21, RPL21P28, RPL22, RPL22L1, RPL23A, RPL24, RPL26, RPL26L1, RPL27, RPL27A, RPL28, RPL30, RPL31, RPL34, RPL35, RPL36,
RPL36A, RPL36A-HNRNPH2, RPL36AL, RPL37, RPL37A, RPL38, RPL39, RPL39L, RPL4, RPL41, RPL5, RPL6, RPL7, RPL7A, RPL7L1, RPLP0, RPLP1, RPLP2, RPN2, RPP14, RPP25, RPP25L, RPP30, RPP38, RPP38-DT,
RPP40, RPPH1, RPRD1A, RPRD1B, RPRD2, RPS10, RPS10-NUDT3, RPS11, RPS12, RPS13, RPS15, RPS15A, RPS16, RPS19, RPS20, RPS21, RPS23, RPS24, RPS25, RPS26, RPS27, RPS27A, RPS27L, RPS29, RPS2P32,
RPS3A, RPS5, RPS6, RPS6KA1, RPS6KA2, RPS6KA3, RPS6KA5, RPS6KB1, RPS6KB2, RPS6KC1, RPS6KL1, RPS7, RPS8, RPS9, RPSA, RPSA2, RPTOR, RPUSD1, RPUSD2, RPUSD3, RRAGA, RRAGB, RRAGC, RRAGD, RRAS,
RREB1, RRH, RRM1, RRM2, RRM2B, RRN3, RRN3P3, RRP1, RRP12, RRP1B, RRP8, RRP9, RRS1, RSAD1, RSBN1, RSBN1L, RSF1, RSL24D1, RSPH1, RSPH14, RSPH3, RSPH6A, RSPRY1, RSRC1, RSRC2,
RSRP1, RSU1, RTBDN, RTCA, RTEL1, RTEL1-TNFRSF6B, RTF1, RTF2, RTL10, RTL8A, RTL8C, RTL9, RTN3, RTN4, RTN4IP1, RTN4RL2, RTP3, RTP4, RTRAF, RTTN, RUBCN, RUFY1, RUFY2, RUMY2, RUNDC1,
RUNX1, RUNX3, RUSC1-AS1, RUSC2, RUSF1, RUVBL1, RUVBL2, RWDD1, RWDD2B, RWDD3, RWDD4, RXYLT1, RYBP, S100A1, S100A10, S100A11, S100A13, S100A16, S100A2, S100P, S100PBP, S1PR1, S1PR4, SAAL1, SAC3D1,
SACK1A, SACK1D, SACM1L, SAE1, SAFB, SAFB2, SAGE1, SAMD1, SAMD10, SAMD11, SAMD12, SAMD12-AS1, SAMD13, SAMD15, SAMD4B, SAMD5, SAMD8, SAMD9, SAMD9L, SAMHD1, SAMM50, SAMSN1, SAMTOR, SAP130, SAP18,
SAP30, SAP30L, SAR1A, SAR1B, SARAF, SARM1, SARS1, SARS2, SART1, SART3, SASH3, SASS6, SAT1, SAT2, SAV1, SAXO2, SBDSP1, SBK3, SBNO2, SC5D, SCAF1, SCAF11, SCAF8, SCAMP1, SCAMP2,
SCAMP3, SCAMP4, SCAND1, SCAND2P, SCAND3, SCARNA10, SCARNA13, SCARNA16, SCARNA17, SCARNA2, SCARNA20, SCCPDH, SCD, SCFD1, SCFD2, SCG3, SCG5, SCGB1C1, SCIMP, SCLT1, SCMH1, SCML1, SCML2, SCN2A, SCN3A,
SCN9A, SCNM1, SCNN1A, SCO1, SCO2, SCRIB, SCRN2, SCRN3, SCYL1, SCYL2, SCYL3, SDAD1, SDC1, SDC3, SDCBP, SDCBP2, SDCCAG8, SDE2, SDF2, SDF2L1, SDF4, SDHA, SDHAF3, SDHAF4, SDHB,
SDHD, SDR39U1, SDSL, SEC11A, SEC11C, SEC13, SEC14L1, SEC14L4, SEC14L5, SEC22A, SEC22B, SEC22C, SEC23A, SEC23B, SEC23IP, SEC24A, SEC24B, SEC24B-AS1, SEC24C, SEC24D, SEC31A, SEC61A1, SEC61A2, SEC61B, SEC61G,
SEC62, SECISBP2L, SEH1L, SEL1L, SEL1L3, SELENOF, SELENOH, SELENOI, SELENOM, SELENOP, SELENOS, SELENOT, SELENOW, SELPLG, SEM1, SEMA4A, SEMA4B, SEMA4C, SEMA5A, SEMA6A, SEMA6B, SEMA7A, SENP1, SENP2, SENP3,
SENP3-EIF4A1, SENP5, SENP6, SENP7, SEPHS1, SEPHS2, SEPSECS, SEPT5-GP1BB, SEPTIN1, SEPTIN2, SEPTIN6, SEPTIN7, SEPTIN8, SEPTIN9, SERAC1, SERBP1, SERF2, SERF2-C15ORF63, SERINC1, SERINC3, SERINC4, SERINC5, SERP1, SERPINA9, SERPINB1,
SERPINB13, SERPINB5, SERPINB6, SERPINB8, SERPINB9, SERPINE1, SERPINF1, SERPINH1, SERPINI1, SERTAD1, SERTAD2, SERTAD3, SESN1, SESN2, SESN3, SETBP1, SETD1A, SETD1B, SETD2, SETD3, SETD4, SETD5, SETD9, SETDB1, SETDB2,
SETMAR, SETX, SF1, SF3A2, SF3A3, SF3B1, SF3B3, SF3B4, SF3B6, SFI1, SFMBT1, SFMBT2, SFPQ, SFR1, SFSWAP, SFT2D1, SFT2D2, SFT2D3, SFTPA1, SFTPA2, SFXN2, SFXN4, SFXN5, SGF29, SGMS1,
SGO1, SGO2, SGPL1, SGPP1, SGSH, SGSM2, SGSM3, SGTA, SGTB, SH2B1, SH2B3, SH2D2A, SH2D3A, SH2D3C, SH2D4B, SH2D5, SH3BGR, SH3BGRL2, SH3BGRL3, SH3BP5, SH3GL1, SH3GLB1, SH3GLB2, SH3RF1, SH3TC1,
SHARPIN, SHB, SHC1, SHC2, SHC4, SHF, SHFL, SHISAL2A, SHKBP1, SHLD1, SHLD2, SHMT1, SHMT2, SHOC2, SHOX2, SHPK, SHPRH, SHQ1, SHROOM1, SHTN1, SIAH1, SIAH2, SIDT1, SIDT2, SIGLECL1,
SIGMAR1, SIK1, SIK2, SIK3, SIL1, SIN3A, SIN3B, SINHCAF, SIPA1, SIPA1L3, SIRAL2, SIRT1, SIRT2, SIRT3, SIRT4, SIRT5, SIRT6, SIRT7, SIT1, SIX5, SKA1, SKA2, SKAP1, SKAP2, SKIC3,
SKIC8, SKIDA1, SKIL, SKP1, SKP2, SLAIN1, SLAIN2, SLAMF1, SLAMF6, SLAMF7, SLBP, SLC10A2, SLC10A3, SLC10A4, SLC10A7, SLC11A2, SLC12A2, SLC12A9, SLC13A3, SLC15A3, SLC15A4, SLC16A1, SLC16A3, SLC16A5, SLC16A6,
SLC17A2, SLC17A5, SLC17A9, SLC18A1, SLC18A2, SLC18B1, SLC19A1, SLC19A2, SLC1A4, SLC1A5, SLC20A1, SLC20A2, SLC22A15, SLC22A20P, SLC22A24, SLC22A4, SLC25A1, SLC25A10, SLC25A12, SLC25A13, SLC25A16, SLC25A17, SLC25A18, SLC25A19, SLC25A21,
SLC25A22, SLC25A23, SLC25A24, SLC25A25, SLC25A28, SLC25A3, SLC25A30, SLC25A32, SLC25A35, SLC25A36, SLC25A37, SLC25A38, SLC25A39, SLC25A40, SLC25A42, SLC25A44, SLC25A45, SLC25A46, SLC25A5, SLC25A5-AS1, SLC25A51, SLC25A53, SLC26A1, SLC26A11, SLC26A2

Gene list: CUX1
cut-like homeobox 1. The protein encoded by this gene is a member of the homeodomain family of DNA binding proteins. It may regulate gene expression, morphogenesis, and differentiation and it may also play a role in the cell cycle progession. Several alternatively spliced transcript variants encoding different isoforms have been identified.[provided by RefSeq, Feb 2011] (NCBI Entrez Gene Database, 1523)
Link: http://www.ncbi.nlm.nih.gov/gene/1523
